Organism: Homo sapiens
Source: ChEA3 tissue library, cervix
Content: genes co-expressed with the factor in samples of this tissue

Co-expressed genes (300):
RP11-274B21.12 BMS1P17 CCDC192 BMP4 MALRD1 PLA2G15 MYOZ3 FAM153A CTD-2331H12.8 ZNF174 UHRF2P1 BEND7 LRRD1 CFAP91 CTD-3088G3.8 ACSM3 DNM1P46 SEPTIN7P2 GFRA1 MTLN RNF32 PREX2 CXCR5 FGD5 B3GALT1
VXN RP11-542C16.2 IDI2 RAMP3 RELN MMP24OS LLNLF-173C4.1 SLC68A1 FER1L5 GALNT16 FREM2 RUNDC3A DNAI4 SLC34A2 AC005154.7 RASL10A ATP2C2 GBGT1 ZNF205 RSU1P2 C12orf60 NUDT7 MRPS31P5 ING5 ZNF761
ALOX12P2 ZNF875 VIPR2 TUBA5P AC008132.13 NPIPP1 MYH13 KRTAP5-4 ADCY1 RP11-153M7.3 MCHR2 ANXA2R GREB1 SUCLG2P4 ZIC4 CTD-2349B8.1 CCDC60 SLC39A5 P2RX2 CH17-125A10.1 MYH4 TEKT3 NOXO1 KRT8P24 SPTSSB
RP11-417N10.5 PPM1F KRT18P51 OR7E21P SNX18P14 HNRNPABP1 LGALS14 RP1-140J1.4 RBMXP2 AC126365.1 RAC1P4 FAM197Y2 UBE2Q2P2 AC068044.1 GLYATL2 EEF1A1P5 HNRNPA1P43 HAVCR1 TADA2B ATP12A PPIAP13 IQCN ZFP2 RP11-262D11.2 TTLL10
RPL23AP87 SNX18P12 CTC-429P9.4 UGT2A1 ABCC13 NRL AC004076.7 KNG1 EXD1 RGS11 WFDC11 LRRC43 GOLGA2P9 SLC19A3 NPM1P27 PCP4 RP11-756P10.3 CCDC144NL PLEKHB1 AC138517.6 BDKRB1 RP11-805F19.4 NBEAP1 GTF2IP12 INSL3
NRROS PLPPR3 KCNE3 NOTO SLC25A34 EMP2 PRORY DMGDH RPH3AL GDF5-AS1 CNIH3 DMBX1 LRRC37A5P RPL12P42 LRRTM4 RPS11P6 RP11-568K15.1 BHMT KRT8P11 CYCSP35 DSCAM RP11-553P9.1 CLN8 H3C6 AC243587.1
HMGN2P5 SKA2P1 SUN3 TMEM18 FANCD2OS SULT2B1 BCAS1 TFF1 PARP16 GFRAL AC007040.11 PPP1R14BP2 C2orf92 GPR4 RP11-457M11.6 C1orf50 PGCKA1 FAM180A PMCHL2 KRT8P18 HOXC5 HNRNPA1L3 MYB ZNF782 ZNF778
EPHA10 ELN CLCN3P1 BCAS3 PDE1B DGCR5 RP4-673D20.3 UPK1A COL28A1 GNGT1 TSPAN19 TMC1 DCC GRIN2A LAMB4 ZNF839 PRKAB1 ZNF573 GP2 KANK3 PLA2G4D TBXA2R DFFB AL354828.2 TLR7
BEST3 SLC44A4 ZNF552 TEN1 COL9A1 AC098614.2 CBY1 RAB40B POU5F1B GALNT11 SERHL2 CLUL1 DBNDD1 LINC00674 RP11-302B13.1 ZNF83 GNRHR2 SLC30A8 AC145141.1 CELP CATSPER2 R3HDM2 PUDP TXNL4B PDZK1
LRMDA SERTAD3 TANGO2 LCN12 SHANK2 AC027612.3 ILDR1 RP11-74M13.4 FSD1 ACYP2 AC006486.9 PERM1 NPAP1P2 AIRIM SHH RP11-231P20.6 GPR143 RNF166 RP11-849H4.2 SMIM22 HERC2P5 TMEM86A NSG1 PRSS3P2 SLC30A5
IGKV1-35 MTCO3P12 ABHD14A LRRC37A3 SNX29P2 HERC2P8 GFER ALDH5A1 AGAP6 RAB3D LCE3A RASA4B RP11-241I20.4 NLGN4Y PTPN7 NDUFS7 CPAMD8 ZNF485 IQANK1 HID1 C10orf67 KCTD1 RBM4B ZNF550 PRRT3
NAP1L1P1 HSPA1L FTH1P2 RP13-644M16.4 OR5H6 VN1R40P CTD-2554C21.2 PDPK2P OR2AT1P CTB-50L17.14 ALKBH6 TBX2 VN1R34P PRSS3P3 CTC-559E9.6 OR2A25 RPSAP35 RP11-74M13.6 CTC-352P4.1 OR5BC1P RP11-815I9.3 TAF8 RIMKLA POLD4 CHRNB4

Transcription factor: HOXB13 (homeobox B13)
